# FOREBRAIN

Organism: Homo sapiens
Source: Enrichr library TISSUES Experimental 2025
Set type: genes or proteins expressed in a tissue or cell type
Resource: https://tissues.jensenlab.org/Search

Genes (836):
AADACL2, ABAT, ABCA2, ABCG5, ABHD1, ABHD16A, ABHD2, ABI2, ACO2, ACOT6, ACSM4, ACTR1A, ADAM29, ADAMTS20, ADAMTSL5, ADGRG3, ADGRG4, ADGRG5, ADGRG7, ADH6, ADIG, ADIPOR1, ADIPOR2, AGBL2, AGMO,
ALDH6A1, ALDH9A1, ALDOC, ALOXE3, AMDHD1, AMER2, AMOT, ANK2, ANKRD12, ANKRD30A, ANXA2R, AP1G1, AP1M2, AP2A1, AP2M1, AP3D1, APMAP, APOB, APOBEC3A_B, APOBEC3D, APOE, ARCN1, ARRDC3, ARV1, ASB5,
ASMT, ASTL, ASTN1, ATF4, ATP1A2, ATP1A3, ATP1B1, ATP1B2, ATP2A2, ATP5F1A, ATP5PB, ATP5PD, ATP6V0A4, ATP6V0E2, ATP6V1A, ATP6V1B2, ATP6V1H, AXDND1, BASP1, BATF2, BBS2, BCAP29, BDKRB1, BDKRB2, BEND6,
BEX3, BHLHA9, BHLHE41, BICDL2, BIRC2, BIRC7, BLCAP, BMF, BORA, BPIFB6, BSX, BTBD18, BTBD8, BUB1B, C1QTNF2, C1S, C4A, C4B, CA2, CAB39, CABP5, CACNG1, CALHM3, CALR, CAMK2N1,
CAMKV, CANX, CAPN12, CAPN6, CARD14, CATSPERQ, CBLL2, CCDC141, CCDC182, CCDC42, CCIN, CCKAR, CCL3, CCNB3, CCNK, CCT3, CCT7, CD163, CD164, CD300C, CDC25C, CDC42BPB, CDC42SE1, CDCA7, CDT1,
CENPU, CES3, CES5A, CETN3, CFAP298, CFTR, CHP2, CHRNB3, CIAO1, CINP, CIPC, CKAP5, CKB, CLASP2, CLIP4, CLPSL2, CLRN3, CNBD2, CNBP, CNGB3, CNPY1, CNTNAP1, COL23A1, CPA1, CRHR2,
CS, CSF2RB, CSRNP2, CST8, CT83, CTF1, CTSD, CTSF, CXCL3, CYP4Z1, CYSRT1, CYTIP, DBH, DBN1, DCLK1, DCTN1, DCTN2, DDAH1, DDB1, DDIAS, DDX39B, DEFB132, DENND2C, DEPDC1B, DLX2,
DMTF1, DNAJC6, DNASE1L3, DNM3, DOCK4, DPEP1, DPPA2, DPYSL2, DRC7, DRICH1, DYNC1H1, DYNC1LI2, DYNLL2, ECHS1, EDA, EEF1AKMT3, EFCAB3, EFNA4, EGLN3, EIF2S3, EIF3CL, EIF3E, EIF4A1, EIF4A2, EIF4H,
EIF5, EME1, EN1, ENO1, EPB41L1, EPC2, EPGN, EPHA1, EPHB6, EPM2AIP1, EPS15L1, EPS8L3, ERVFRD-1, EVX2, EXOC3L1, EXOC5, FAM111B, FAM163B, FAM169A, FAM180A, FAM186A, FAM187B, FAM53A, FAM9A, FANCE,
FAT2, FBXL5, FBXO2, FBXO34, FCRL3, FFAR4, FGA, FGF17, FGF4, FGF5, FGFBP2, FGG, FITM1, FKBP3, FMNL2, FOXC2, FOXD3, FOXF1, FOXG1, FOXS1, FRRS1L, FST, FTMT, FUT4, FXYD2,
FYRD1, FZD10, GABBR1, GABRP, GANAB, GAP43, GARIN5B, GARIN6, GARS1, GATA4, GBX2, GCC2, GCNT7, GDF5, GDF6, GDI1, GFAP, GFRA3, GJA1, GJC3, GJD4, GLG1, GLI2, GLIS1, GLT6D1,
GLTPD2, GLYATL3, GNAZ, GNGT1, GNL1, GNPTG, GOLT1A, GOT1L1, GOT2, GP6, GPAT3, GPR139, GPR150, GPR45, GPS2, GRXCR1, GTF2A1, GTF2H5, GTF3A, GUCY2C, H2AP, H2BW1, H4C7, HAL, HAND1,
HASPIN, HBA2, HEATR9, HERC1, HESX1, HEY1, HIP1, HIPK2, HNRNPA1L2, HNRNPA2B1, HNRNPA3, HNRNPK, HNRNPM, HOXA6, HOXA7, HOXA9, HOXB8, HOXB9, HOXC5, HOXD11, HPCA, HPCAL4, HPX, HSP90B1, HSPA1A,
HSPA1B, HSPA5, HSPA9, HTN3, HTR1D, IARS1, IDS, IFNB1, IFT22, IL10, IL12B, IL13, IL7R, IL9R, ILF2, INO80B, ITCH, ITGB1BP1, JAZF1, JPH4, KASH5, KAZALD1, KCNK12, KCTD12, KDM4E,
KERA, KIAA0232, KIF14, KIF25, KIF5A, KIF5C, KLF3, KLHL14, KLHL2, KLHL30, KLHL6, KLHL9, KMO, KMT2E, KPNB1, KRT1, KRT2, KRT25, KRT27, KRT28, KRT3, KRT32, KRT33B, KRT36, KRT37,
KRT38, KRT4, KRT6B, KRT71, KRT77, KRTAP2-2, KRTAP20-4, KRTAP23-1, KRTAP3-3, KRTAP8-1, KRTCAP2, KTN1, LANCL1, LANCL2, LAP3, LAPTM4B, LBX1, LCE3D, LCE3E, LCN10, LCT, LDHC, LDLRAD2, LDOC1, LEKR1,
LGI1, LGSN, LHX3, LHX5, LHX9, LIFR, LIPK, LIPN, LKAAEAR1, LOC100288966, LOC102723553, LOXL4, LRIT3, LRPAP1, LRPPRC, LRRC46, LRRC47, LRRC74B, LRRC9, LTB4R2, LTK, MACROH2A1, MAGEA11, MAGEB10, MAGEB5,
MAGEH1, MAP1B, MAP4, MAP6, MARCHF10, MARCHF6, MARCKS, MARK2, MB, MCCD1, MCEMP1, MCMDC2, MDH2, MDM2, MED6, MEOX1, MEST, METTL27, MFN2, MGLL, MMD, MORF4L2, MORN2, MRFAP1, MRFAP1L1,
MRPL46, MRPL51, MS4A12, MSANTD3, MSL1, MSX2, MT1F, MTCH1, MYADML2, MYB, MYEOV, MYF6, MYL2, MYO18B, MYO5A, MYOC, MZT1, NAP1L1, NAPB, NAPG, NARS1, NCAM1, NCKAP1, NDUFA10, NDUFA12,
NDUFS1, NDUFV1, NEFM, NGEF, NKX3-2, NKX6-1, NLRC4, NLRP1, NLRP11, NLRP12, NLRP13, NLRP7, NMBR, NME2, NMNAT2, NNAT, NONO, NOP53, NOXO1, NPIPA2, NPIPA5, NPIPA8, NPIPA9, NPSR1, NPTX1,
NR5A2, NRCAM, NRGN, NSG2, NUCKS1, NUDC, NUDT3, NUMA1, NUPR1, NXPH1, OAT, OAZ1, OBP2A, OLA1, OR1K1, OR2D3, OR2K2, OR4C3, OR4K15, OR4N4, OR51G1, OR52E2, OR56B4, OR6F1, OR8B4,
OR8S1, OSBPL1A, OTOP1, OTP, OTX1, OVOL3, OXCT2, OXT, P2RX1, P4HB, PACC1, PACSIN1, PADI2, PAFAH1B1, PAQR6, PAQR8, PARG, PARPBP, PAX4, PCYT2, PDCD6IP, PDE1B, PDE6H, PDZK1IP1, PEAK3,
PEBP1, PFKM, PFKP, PGLYRP4, PHACTR3, PIF1, PIP4K2A, PITPNA, PITPNB, PLA2G4D, PLCB1, PLEKHB2, PLET1, PLSCR5, PNMA8A, PNRC2, POLR2K, POMP, POU2AF1, POU3F3, PPIAL4A, PPIB, PPP2R1A, PPP3CB, PPP3R2,
PPT2, PRDM14, PRDX1, PRDX2, PRG2, PRH2, PRKAR2B, PROK2, PROKR1, PRPF8, PRSS37, PSMC2, PSMD2, PSPC1, PTCH2, PTF1A, PTGIR, PTH2R, PTPN11, PTPRS, PTPRZ1, QARS1, QDPR, RAB11A, RAB11FIP4,
RAB12, RAB3A, RAB3IP, RAB41, RABGAP1, RAET1E, RAN, RAPGEF2, RASGRF2, RBM44, RBM46, RDH16, RFPL3, RFPL4A, RFPL4AL1, RGMB, RHOBTB2, RHOD, RIPPLY3, RLIM, RNASE11, RND1, RNF13, RNF133, ROCK2,
RPL13A, RPL37, RPL5, RPL6, RPL7, RPL7L1, RPS18, RPS3, RPS3A, RPSA, RSPH10B, RTL4, RTL6, RTN1, RTN3, RTN4, RTP2, RTP3, S100A5, SALL2, SAMD15, SAMD8, SCGB2B2, SCOC, SDHAF2,
SEC11A, SEC31A, SECISBP2L, SELENOH, SEMG2, SEPTIN2, SEPTIN3, SEPTIN7, SERF1A, SERF2, SF3B1, SF3B2, SFPQ, SFXN1, SFXN3, SH2D7, SH3GL2, SHC2, SHISA2, SIM2, SIPA1L1, SIRPA, SIRPG, SIRT2, SKOR1,
SLBP, SLC12A5, SLC1A3, SLC22A24, SLC39A5, SLC3A1, SLC3A2, SLC43A1, SLC4A10, SLC4A9, SLC5A9, SLC6A17, SLC71A1, SLC9A4, SMARCC2, SMIM15, SMN2, SMR3B, SNAI1, SNAP25, SNN, SOCS1, SOD1, SORT1, SOX17,
SOX3, SP7, SP9, SPAG11B, SPAG16, SPARCL1, SPDYE3, SPECC1L, SPIC, SPINK13, SPNS2, SPRY3, SPTBN1, SRRM2, SSBP3, SSMEM1, ST18, STATH, STMN1, STMN2, STRBP, STX1B, STXBP1, SUCLA2, SUGP2,
SULT1A4, SUPT4H1, SV2A, SYN1, SYNJ1, SYS1, SYT5, TAF13, TAF7, TAF9B, TALDO1, TANC2, TAS1R1, TAS2R14, TBCB, TBL1XR1, TBX19, TCEAL4, TCEAL8, TCF21, TCF25, TDO2, TDRD1, TEF, TFAP2C,
TFPI2, TGM6, THRSP, TIMP1, TKT, TLE5, TMBIM6, TMC3, TMEM14A, TMEM167A, TMEM167B, TMEM258, TMEM59, TMIGD1, TMPRSS13, TMPRSS3, TMPRSS4, TNFRSF11A, TNK1, TNR, TNS1, TPD52L3, TPI1, TPPP, TPTE,
TRAIP, TRAP1, TRAPPC10, TREML4, TRIM2, TRIM37, TRIML1, TRPV4, TSPYL2, TTLL6, TUBA3D, TULP2, TXNDC8, TXNL4A, UBE2U, UCHL1, UHMK1, UMAD1, UNC93A, UQCRC1, UQCRFS1, USF1, USF2, USP44, USP50,
USP9X, UTP3, UTS2, UTS2B, VCP, VPS51, VSNL1, VSX2, VWA2, WASF1, WASF3, WASHC5, WDR7, WNK1, WNT3A, XRCC6, YIPF7, YPEL2, YPEL3, YPEL5, YWHAH, YWHAZ, ZBED11, ZBTB18, ZBTB47,
ZCRB1, ZDHHC22, ZFAND2A, ZFP36L2, ZFR, ZGRF1, ZNF146, ZNF664, ZNF683, ZNF80, ZP2
